Organism: Escherichia coli K-12
Source: Gene Ontology annotations
Aspect: biological process
Evidence codes: IBA biological aspect of ancestor; IDA direct assay; IEA electronic annotation; IMP mutant phenotype

Genes annotated directly (5):
- yghT (putative ATP-binding protein YghT): involved in, IBA
- dcd (dCTP deaminase): acts upstream of or within, IMP PMID:8157589 | involved in, IBA
- tmk (Tmk): acts upstream of or within, IDA PMID:8631667 | involved in, IMP PMID:6319360; IBA; IEA
- thyA (thymidylate synthase): involved in, IEA
- yghR (putative ATP-binding protein YghR): involved in, IBA

GO term: dTTP biosynthetic process
The chemical reactions and pathways resulting in the formation of dTTP, deoxyribosylthymine triphosphate.
Identifier: GO:0006235
Synonyms: dTTP anabolism; dTTP biosynthesis; dTTP formation; dTTP synthesis
Parent terms: is a deoxyribonucleoside triphosphate biosynthetic process; is a pyrimidine deoxyribonucleoside triphosphate biosynthetic process; is a pyrimidine deoxyribonucleotide biosynthetic process; is a dTTP metabolic process
